# Microphthalmia syndromic 7

Organism: Homo sapiens
Source: Enrichr library Rare Diseases AutoRIF Gene Lists
Set type: genes associated with a disease
Resource: https://amp.pharm.mssm.edu/geneshot/

Genes (19):
- ARHGAP6 (Rho GTPase activating protein 6)
- BCL6 (BCL6 transcription repressor)
- BCOR (BCL6 corepressor)
- BMP4 (bone morphogenetic protein 4)
- CHD7 (chromodomain helicase DNA binding protein 7)
- COL4A1 (collagen type IV alpha 1 chain)
- COX7B (cytochrome c oxidase subunit 7B)
- FOXE3 (forkhead box E3)
- FZD5 (frizzled class receptor 5)
- HCCS (holocytochrome c synthase)
- MFRP (membrane frizzled-related protein)
- NAA10 (N-alpha-acetyltransferase 10, NatA catalytic subunit)
- NDUFB11 (NADH:ubiquinone oxidoreductase subunit B11)
- OTX2 (orthodenticle homeobox 2)
- PIEZO2 (piezo type mechanosensitive ion channel component 2)
- STRA6 (signaling receptor and transporter of retinol STRA6)
- TENM3 (teneurin transmembrane protein 3)
- VSX1 (visual system homeobox 1)
- VSX2 (visual system homeobox 2)
